Gene signatures from one study
Organism: Homo sapiens
Source: MSigDB 2026.2.Hs, chemical and genetic perturbations
Publication: Holleman A et al., PMID 15295046
Datasets: GSE635

Childhood acute lymphoblastic leukemia (ALL) is curable with chemotherapy in approximately 80 percent of patients. However, the cause of treatment failure in the remaining 20 percent of patients is largely unknown.

HOLLEMAN_ASPARAGINASE_RESISTANCE_ALL_DN
Genes distinguishing asparaginase resistant and sensitive ALL (B- and T-lineage ALL); here - genes down-regulated in the drug resistant samples. Source: Fig. 11S: R/S < 1.
26 genes: MARCKS, ARF6, MRPL15, CCNG2, DERL2, SUMO2, MCUB, CMC4, DEDD, ZNHIT3, F8A1, PPIA, ZNF318, HNRNPF, CCNI, MED28, RAB5C, UBE2Z, PSME3, RCHY1, SNRPG, RESF1, ARRB2, MAD2L1BP, MAPK1IP1L, HSPA13

HOLLEMAN_ASPARAGINASE_RESISTANCE_ALL_UP
Genes distinguishing asparaginase resistant and sensitive ALL (B- and T-lineage ALL); here - genes up-regulated in the drug resistant samples. Source: Fig. 11S: R/S > 1.
23 genes: BCR, CCDC69, CDR2, DPY19L1, EFHC1, EIF3K, GALNS, GLDC, JMJD7-PLA2G4B, LRP5L, MICAL3, NOP53, NPHP4, NTRK3, PTGER4, RPL11, RPL3, RPL6, RPL7A, RPS3, TAP2, TENT5C, UBOX5

HOLLEMAN_ASPARAGINASE_RESISTANCE_B_ALL_DN
Genes distinguishing asparaginase resistant and sensitive B-lineage ALL; here - genes down-regulated in the drug resistant samples. Source: Fig. 7S: R/S ratio < 1.
16 genes: F8A1, RAB5C, ADGRG1, ARRB2, CCNG2, UBE2Z, JUP, H2BC12, RAP2C, ZNF318, H2BC12L, MAN1A1, ARF6, MAPK1IP1L, DERL2, ELK3

HOLLEMAN_ASPARAGINASE_RESISTANCE_B_ALL_UP
Genes distinguishing asparaginase resistant and sensitive B-lineage ALL; here - genes up-regulated in the drug resistant samples. Source: Fig. 7S: R/S ratio > 1.
28 genes: BCR, RPL4, FBL, RPL3, RPL13A, EIF3K, NOP53, RPL7A, GATA3, RPS5, TPM4, RPL5, H3-3A, EEF1B2, EIF3D, RPL11, IGFBP7, RPL6, RPS3, RACK1, TENT5C, EEF1G, RPLP0, EIF3L, NTRK3, CLEC11A, CCDC69, LPCAT1

HOLLEMAN_DAUNORUBICIN_ALL_DN
Genes distinguishing daunorubicin resistant and sensitive ALL (B- and T-lineage ALL); here - genes down-regulated in the drug resistant samples. Source: Fig. 12S: R/S < 1.
7 genes: MED28, SHOC2, ING3, PPDPF, NELFA, GMEB2, NTAN1

HOLLEMAN_DAUNORUBICIN_ALL_UP
Genes distinguishing daunorubicin resistant and sensitive ALL (B- and T-lineage ALL); here - genes up-regulated in the drug resistant samples. Source: Fig. 12S: R/S > 1.
7 genes: CHD4, DUSP2, EIF2B4, ICAM1, KCNN4, MTX2, SLC11A1

HOLLEMAN_DAUNORUBICIN_B_ALL_DN
Genes distinguishing daunorubicin resistant and sensitive B-lineage ALL; here - genes down-regulated in the drug resistant samples. Source: Fig. 8S: R/S ratio < 1.
11 genes: ARID4A, CTCF, CTDSP2, GMEB2, ING3, LSM8, MED28, NTAN1, PPDPF, RHOA, SHOC2

HOLLEMAN_DAUNORUBICIN_B_ALL_UP
Genes distinguishing daunorubicin resistant and sensitive B-lineage ALL; here - genes up-regulated in the drug resistant samples. Source: Fig. 8S: R/S ratio > 1.
10 genes: EGR1, PCDH9, ATP1A1, KCNN4, CDC37, EIF2B4, CNTN5, THBD, LARP1, CHD4

HOLLEMAN_PREDNISOLONE_RESISTANCE_ALL_DN
Genes distinguishing prednisolone resistant and sensitive ALL (B- and T-lineage ALL); here - genes down-regulated in the drug resistant samples. Source: Fig. 9S: R/S ratio < 1.
11 genes: POLH, ARPC2, DAPK1, MATK, CST7, STOM, CA4, MATN1, KIR3DL2, SLC11A1, PIEZO1

HOLLEMAN_PREDNISOLONE_RESISTANCE_ALL_UP
Genes distinguishing prednisolone resistant and sensitive ALL (B- and T-lineage ALL); here - genes up-regulated in the drug resistant samples. Source: Fig. 9S: R/S ratio > 1.
20 genes: ZNF318, U2AF2, F8A1, NTAN1, TIMM17A, OTUB1, HRK, TLE5, TAF5, PCBP1, TMEM131L, HNRNPUL1, POLDIP3, PHF2, CRKL, SMARCB1, MED28, SUMO2, MAGOH, HNRNPR

HOLLEMAN_PREDNISOLONE_RESISTANCE_B_ALL_DN
Genes distinguishing prednisolone resistant and sensitive B-lineage ALL; here - genes down-regulated in the drug resistant samples. Source: Fig. 5S: R/S ratio < 1.
12 genes: LPAR6, BLVRB, CNTN5, MATN1, PCDHA9, STOM, CD69, NECTIN2, MAFF, CA4, GAPDH, SLC2A3

HOLLEMAN_PREDNISOLONE_RESISTANCE_B_ALL_UP
Genes distinguishing prednisolone resistant and sensitive B-lineage ALL; here - genes up-regulated in the drug resistant samples. Source: Fig. 5S: R/S ratio > 1.
22 genes: CTCF, INTS15, SUMO2, PCBP1, PSRC1, CDK2AP1, HDGF, UBE2Q1, PRPF18, HNRNPUL1, SMARCB1, NTAN1, CS, HNRNPR, WAC, TMEM131L, OTUB1, POLDIP3, TLE5, THAP11, MED28, F8A1

HOLLEMAN_VINCRISTINE_RESISTANCE_ALL_DN
Genes distinguishing vincristine resistant and sensitive ALL (B- and T-lineage ALL); here - genes down-regulated in the drug resistant samples. Source: Fig. 10S: R/S ratio < 1.
20 genes: RPL31, RPL23A, NME2, RPLP2, RPS24, TMSB10, LSM7, RASGRP2, RPS12, HNRNPU, INTS1, ATP13A2, VIM, RPL12, RPS15A, RPS2, HMGB1, CD44, SCNM1, MAN2B1

HOLLEMAN_VINCRISTINE_RESISTANCE_ALL_UP
Genes distinguishing vincristine resistant and sensitive ALL (B- and T-lineage ALL); here - genes up-regulated in the drug resistant samples. Source: Fig. 10S: R/S ratio > 1.
26 genes: KPNA2, CALU, PPM1B, WIPF2, MXD1, ELOA, RUBCNL, SSH1, RBMS1, TRIM24, CREB3L2, CBFA2T3, KDM4B, FKBP1A, KCNN1, ABHD3, YRDC, ARHGAP32, UCKL1, DSC3, EPOR, RUFY3, LBH, GNS, PISD, SPATA2

HOLLEMAN_VINCRISTINE_RESISTANCE_B_ALL_DN
Genes distinguishing vincristine resistant and sensitive B-lineage ALL; here - genes down-regulated in the drug resistant samples. Source: Fig. 6S: R/S ratio < 1.
16 genes: ATP13A2, CD44, CDKN2D, HNRNPU, LSM3, NME2, PDLIM1, RPL12, RPLP2, RPS11, RPS12, RPS15A, S100A13, SCNM1, TMSB10, VIM

HOLLEMAN_VINCRISTINE_RESISTANCE_B_ALL_UP
Genes distinguishing vincristine resistant and sensitive B-lineage ALL; here - genes up-regulated in the drug resistant samples. Source: Fig. 6S: R/S ratio > 1.
39 genes: SOX11, PNN, BTBD3, CRMP1, MTF2, ARHGAP29, SPATA2, POM121, CREB3L2, PLCXD1, KDM4B, ZNF304, TCFL5, NFATC1, RBMS1, BCL11B, RUBCNL, ELOA, PSME4, UCKL1, TRIM24, EFNB2, KCNN1, CHCHD7, ABHD3, SH3GL1, YRDC, ZNF263, LBH, MTMR9, HLA-DQA1, PPM1B, PISD, TBC1D9, CALU, DIDO1, MXD1, DSC3, RUFY3
